GO term: negative regulation of exocytosis
Species: Danio rerio
Database: Gene Ontology annotations
Description: Any process that stops, prevents, or reduces the frequency, rate or extent of exocytosis.
Identifier: GO:0045920
Synonyms: down regulation of exocytosis; down-regulation of exocytosis; downregulation of exocytosis
Parent terms: is a regulation of exocytosis; is a negative regulation of secretion by cell
Regulates: negatively regulates exocytosis
Child terms with annotated genes: negative regulation of regulated secretory pathway (3)
Aspect: biological process
Evidence codes: IBA biological aspect of ancestor

Genes annotated directly (2):
- il1rapl1a (interleukin 1 receptor accessory protein like 1a): involved in, IBA
- il1rapl1b (interleukin 1 receptor accessory protein like 1b): involved in, IBA

Further genes annotated to more specific terms (3):
cbarpb, rap1ab, rap1b
